GO term: bub1-bub3 complex
Species: Candida dubliniensis CD36
Database: Gene Ontology annotations
Description: Protein complex that associates with the kinetochores.
Identifier: GO:1990298
Parent terms: is a protein-containing complex
Aspect: cellular component
Evidence codes: IEA electronic annotation

Genes annotated directly (1):
- BUB1 (protein kinase): part of, IEA
